# Woodhouse Sakati syndrome

Organism: Homo sapiens
Source: Enrichr library Rare Diseases AutoRIF ARCHS4 Predictions
Set type: genes associated with a disease
Resource: https://amp.pharm.mssm.edu/geneshot/

Genes (200):
HNRNPF, RUSF1, LSS, CCT3, EIF4H, INTS1, ABL1, PGK1, PRMT1, RNF40, TRAF7, XPO5, TRAP1, DHCR7, PLOD3, CDCA5, KARS1, WDR5, EIF5A, MRPL37, KDM5C, MCM4, PPM1G, NUP205, SENP3,
DDX54, SHMT2, NACC1, ELAC2, PSMD2, CCAR2, NDUFV1, HDHD5, HNRNPL, LONP1, SSRP1, MYBBP1A, CAD, ANKRD52, SLC1A5, PPIA, PPP5C, PLK1, HK1, AP3D1, NOC2L, PRRC2A, POLD1, GART, NELFB,
VAT1, PPP2R1A, B4GALT2, KIFC1, ATAD3A, UBAP2L, RAVER1, HNRNPUL1, HDGF, RPL8, BLTP2, YBX1, USP5, CLUH, REXO4, GCN1, AKT1S1, PES1, CDK16, RANGAP1, PTPA, AK2, PHB1, CARM1, EEF2,
EIF4G1, CRTAP, BAG6, PPAN, CHERP, SEC61A1, SCAF1, SLC4A2, IMPDH2, CCDC86, TSR1, IPO4, NCAPD2, ATXN2L, ABCB6, ATP5F1B, SND1, YARS1, HMGXB3, LRRC59, PFKP, CALR, AP2B1, ZNF598, KHSRP,
AARS1, PA2G4, GANAB, ZC3H7B, CYC1, SGTA, TRIM28, MRPL12, DNAJC11, MDH2, TUFM, PKM, TOMM20, ENO1, GPS1, HDLBP, HCFC1, SYMPK, PRMT5, DHX37, SMG5, LMNB2, ALDOA, SMPD4, U2AF2,
PRPF8, MYBL2, EIF3C, PUF60, NOP14, NUP188, SUPT5H, UBE2S, PARP1, VCP, NME2, AHCY, CS, THOP1, PLOD1, VARS1, PTBP1, MCM2, NOMO1, TUBG1, CDC20, HSPA9, POLRMT, TKT, PHF19,
MTHFD1, EIF3B, CCT7, POLD2, ILF3, PABPC4, GOT2, RCC1, SKIC2, CIZ1, SLC39A7, PGAM1, CDC37, PRPF19, SNRNP200, UBA1, SF3B3, PSMD3, KLHDC3, UBFD1, PRKCSH, SREBF2, VDAC1, FTSJ3, ARMC6,
SLC25A1, STIP1, RUVBL2, SNRPA, GAPDH, INCENP, GTF2H4, LRPPRC, LARP1, XAB2, HIRA, IARS2, BSG, MCM7, PYCR1, FKBP4, E2F1, SRM, NONO, NCAPG2, ESPL1, TOMM40, SPAG5, GTF3C1, WDR6
